# PMC2849843__F1

Organism: Homo sapiens
Source: Harmonizome dataset PFOCR Pathway Figure Associations 2024
Set type: pathway
Association: protein-pathway associations extracted from figures in published literature
Measurement: association by literature curation

Schematic presentation of PI3K-Akt signaling (Pathway Figure Optical Character Recognition, )

Genes (8):
BAD, MDM2, PAX8, PDK1, PDK2, PTEN, TSC1, TSC2

Study: PMC2849843
Link: https://pfocr.wikipathways.org/figures/PMC2849843__F1.html
